Organism: Caenorhabditis elegans
Source: Gene Ontology annotations
Aspect: biological process
Evidence codes: IBA biological aspect of ancestor; IDA direct assay

Genes annotated directly (2):
- ltah-1.1 (Aminopeptidase ltah-1.1): involved in, IDA PMID:9774412; IBA
- pam-1 (Puromycin-sensitive aminopeptidase): involved in, IDA PMID:12930831; IBA

Genes annotated directly: involved in, IBA (13):
Y67D8C.9, R03G8.6, T12E12.6, AC3.5, F44E7.4, F49B2.6, T16G12.1, Y42A5A.1, C02G6.2, ltah-1.2, Y53F4B.20, Y70C5C.1, anp-1

Shown not to apply (1):
- mnp-1 (Matrix non-peptidase homolog 1): involved in, IBA

GO term: peptide catabolic process
The chemical reactions and pathways resulting in the breakdown of peptides, compounds of 2 or more (but usually less than 100) amino acids where the alpha carboxyl group of one is bound to the alpha amino group of another.
Identifier: GO:0043171
Synonyms: peptide breakdown; peptide catabolism; peptide degradation
Parent terms: is a peptide metabolic process; is a catabolic process
